Gene set: DPF3
Species: Homo sapiens
Database: Harmonizome dataset Pathway Commons Protein-Protein Interactions
Description: D4, zinc and double PHD fingers, family 3. This gene encodes a member of the D4 protein family. The encoded protein is a transcription regulator that binds acetylated histones and is a component of the BAF chromatin remodeling complex. Alternate splicing results in multiple transcript variants encoding different isoforms. [provided by RefSeq, Jul 2013] (NCBI Entrez Gene Database, 8110)
Link: http://www.ncbi.nlm.nih.gov/gene/8110
Set type: interacting protein
Association: protein-protein associations from low-throughput or high-throughput protein-protein interaction data
Measurement: association by data aggregation

Genes (11):
SMARCC1, SMARCD1, SMARCB1, NFKB1, ESRRA, TAF1, HNF4A, RELA, MAX, SMARCA4, SMARCA2
